dorsal hypothalamic zone
Danio rerio, FishEnrichr library Anatomy GeneRIF

Set type: genes linked to the term through PubMed papers that mention both

Genes (13):
ascl1a, cdh6, kiss1, kiss2, klf6a, klf7a, notch1a, notch1b, notch3, nr2e1, nr2e3, pcdh17, pcdh19
